# metatropic dysplasia

Organism: Xenopus tropicalis
Source: Alliance of Genome Resources disease annotations
Evidence codes: IEA electronic annotation

A spondyloepimetaphyseal dysplasia characterized by short limbs with limitation and enlargement of joints, usually severe and progressive kyphoscoliosis, severe platyspondyly, and severe metaphyseal enlargement that has material basis in heterozygous mutation in the TRPV4 gene on chromosome 12q24.11.

Associated genes (5):
- trpv4l.3 (transient receptor potential cation channel, subfamily V, member 4 like, gene 3): implicated via orthology, IEA based on TRPV4 (Hsa)
- trpv4 (transient receptor potential cation channel, subfamily V, member 4): implicated via orthology, IEA based on TRPV4 (Hsa)
- trpv4l.2 (transient receptor potential cation channel, subfamily V, member 4 like, gene 2): implicated via orthology, IEA based on TRPV4 (Hsa)
- trpv4l (transient receptor potential cation channel, subfamily V, member 4 like, gene 1): implicated via orthology, IEA based on TRPV4 (Hsa)
- LOC100494817 (transient receptor potential cation channel subfamily V member 4): implicated via orthology, IEA based on TRPV4 (Hsa)

Identifier: DOID:0111514
Synonyms: metatrophic dysplasia; metatropic dwarfism; metatropic dysplasia 1; metatropic dysplasia type 1
Parent terms: is a autosomal dominant disease; is a spondyloepimetaphyseal dysplasia; is a Dwarfism
